HP_AGENESIS_OF_MAXILLARY_INCISOR
Homo sapiens, MSigDB 2026.2.Hs, Human Phenotype Ontology

Agenesis of maxillary incisor

Exact source: HP:0200160

Members (20):
ADAMTS15 B3GLCT BCOR BLM EDA EDARADD EIF4A3 ERCC3 FGFR1 GREM2 IRF6 LRP6 MSX1 NAA10 PAX9 RIPK4 SUMO1 TGFA WNT10A WNT10B
